microRNA set: CSRNP2
Species: Homo sapiens
Database: miEAA, miRTarBase mature

microRNAs (12):
- hsa-miR-143-3p
- hsa-miR-29b-3p
- hsa-miR-4708-5p
- hsa-miR-510-5p
- hsa-miR-5682
- hsa-miR-29a-3p
- hsa-miR-4770
- hsa-miR-6871-3p
- hsa-miR-29c-3p
- hsa-miR-6503-3p
- hsa-miR-6088
- hsa-miR-125b-5p
